Anterior cingulate area, dorsal part, layer 5
Mus musculus, Enrichr library Allen Brain Atlas

Set type: genes expressed above or below the brain average in a brain structure
Resource: http://www.brain-map.org/

Up-regulated or higher (301):
Tada3, Wdr45, C17ORF75, Sharpin, Dgcr8, Taf4, Ostm1, Ptp4a3, Tmem175, Tmem63c, Phf5a, Ccdc124, Scn10a, Pmpca, Clcn2, Plekhm3, Hivep1, Cd3g, Pak4, Dip2b, Snx13, Sulf2, Cdk2ap2, Rdm1, Snrpd3,
Ppm1k, Cog3, Sdk2, Nos3, Nipsnap2, Grm3, Ly9, Tmem238, Dpys, Wdr48, Mpzl3, Dguok, Ppp6c, Rxfp2, Rer1, Wbp2, Ccdc125, Psmc3, Fubp3, Psme4, Trak2, Cd2ap, Atl1, Slc7a1, Lactb2,
Shisa5, Dlg5, Meis3, Susd5, Gnl1, Pmepa1, Imp4, Spaca4, ZNF292, Capn5, Scamp3, Stk11, Chmp4c, Zmym2, Bhlhe40, Vhl, Morn1, Ndufa2, Fam117b, Smpd1, Yipf1, Kdm3b, Cyb5r4, Wipf2, C4ORF46,
Amt, Nsd3, Bbs1, Doc2a, Zfp771, Psmb6, Mrpl48, Sfxn3, Npc1l1, Smc6, Vmp1, Rab26, Mettl3, Dcun1d5, Piwil2, Syngr1, Gfra2, Zmynd15, Cfap251, Ipo5, Afg2a, Cdk5rap1, Gins1, Bltp3b, Arid3b,
Ubap2, Golm2, Satb1, ZNF839, Cyp17a1, Trim31, KIAA1715, Syk, Nlgn1, Clec1a, Slc3a2, Ltk, Trmt1, Tmem64, Pthlh, Tjp1, Tfr2, Usp37, Pik3ca, Frmpd4, Eif2s2, Tmem121, Lamc1, Ppme1, Hip1r,
ZNF43, Mta2, Bank1, Casc3, Usp14, Nlrc3, Tpd52, Blvrb, Hspbp1, Ogfod2, Aurkaip1, Dedd, Zbtb7a, Eif2b5, Dnajc13, Cort, Atp6v0c, Dsg3, Amigo1, C19ORF68, Ndufc2, Mkrn3, Cpsf1, Slc26a3, Tcof1,
Mical3, Cdh11, Grk6, Gnl2, Pak1ip1, Hcfc2, Mbd2, Svop, Tbk1, Rbm45, Nudt16, Fer, Tesk1, Srpx, Flrt1, Dyrk1a, Serpina12, Xpnpep1, Ulk3, Dusp3, Tulp3, Dnajc21, Heg1, Ppid, Ube4a,
B3galt1, C9ORF131, Neo1, Zmat2, Creg2, Rock2, Fcer1a, Ppt1, Tubgcp2, Dusp7, C12ORF45, Thap7, Gtpbp4, Nudt18, Ikzf3, Gpat4, Ptdss1, Sec24c, Evi5, Psmd1, C3ORF17, Aqp8, Tshr, Tox, St6gal2,
Crkl, Mbip, Tmed9, Strn3, Rtn4ip1, Taf15, Rbm18, Bsdc1, C14ORF80, Cdk13, Rnpep, Atxn7l3b, Thap4, Slfn5, Ube2o, Ldb2, Gadl1, Acp1, Nup98, Lratd2, Mif4gd, Actr8, Mmp7, Xpc, Elp1,
Adgrf1, Brd1, Rtl6, Maf1, Vps4b, Sft2d1, Obi1, Slc30a8, Wipi2, Cdh10, Armc1, Pa2g4, Usp47, Nt5c, Cggbp1, Naa25, Cdipt, C19ORF57, Vapa, Oxa1l, Prpf18, Rtf1, Egfl7, Ephb6, Tmem127,
RNF113A, C5ORF49, Dohh, C2ORF44, Tmem94, Mettl1, Sgtb, Abhd14a, Anks6, Or4e2, Tnfrsf11a, Syf2, Usp32, Polr3h, Spock1, Chsy3, Epor, Sec61a2, Smyd3, Ankrd39, Pfdn4, Prom2, Raph1, Faf2, Plpp7,
Slc37a3, Dnaja1, Pacs1, Iqsec1, Myo3b, Kat2a, Myl4, C18ORF32, Trim21, Pcid2, Vps29, Sgms1, Ints12, Chrna2, Fhod3, Prdm1, Rack1, Tsga10, Chd1l, Klhl21, Susd4, Psmb7, Rnf186, Htatip2, Rnf114,
Keap1

Down-regulated or lower (300):
A1cf, Abcd4, Abcg2, Abhd3, Adamts1, Adamtsl4, Adcy4, Aga, Agpat2, Aimp2, Aktip, Aldh9a1, Ano9, Aox1, Arfip1, Arhgap22, Arhgap24, Atp11c, Atp13a4, Atp5pf, Axl, Baiap3, Baz2b, Bcl2l12, Blmh,
Btd, Btla, Btn1a1, C10ORF10, C11ORF53, C12ORF29, C14ORF37, Ca14, Cachd1, Calb2, Calml4, Card9, Carhsp1, Carns1, Ccdc137, Ccdc78, Cd226, Cd274, Cd4, Cd5, Cdc45, Cdh17, Cdh23, Cdk5, Cdkn2d,
Cfap65, Chpt1, Ciao1, Cideb, Cldn10, Clic6, Clrn3, Clvs2, Cnmd, Col5a2, Col9a1, Commd5, Cox10, Cox6b2, Cp, Creb5, Crtap, Cul7, Cyp2s1, Dach1, Dbi, Dennd1b, Dhrs7, Dis3l, Dmc1,
Dock10, Dpf2, Dpf3, Dpm3, Dpysl4, Drd2, Dscam, Dtx3l, Ece2, Edaradd, Elof1, Elovl5, Eml6, Eps15l1, Esyt3, Exosc3, Fam178b, Fam199x, Fbln1, Fgb, Fgl2, Fign, Fkbp14, Fnta, Foxd3,
G3bp1, Gabrg1, Gatm, Gcgr, Gdpd2, Gfra1, Gjc3, Glo1, Gltp, Gnaz, Gphn, Gpld1, Gpr84, Grb10, Greb1, Hc, Hook3, Hopx, Iapp, Id4, Ifng, Ift52, Igf2bp2, Igf2bp3, Ikzf1,
Il17rb, Il6st, Inpp4b, Irgm1, Isoc1, Itgb4, Kank4, Kcnj16, KIAA0020, Kifc1, Klrd1, Kmt5c, Knl1, Krt25, Lama1, Lap3, Lck, Ldoc1, Lefty1, Lgals8, Lim2, Lmbr1l, LOC100652824, Lrch4, Lrrc42,
Lrrc8e, Lrsam1, Ltbp3, Lyz1, Macrod1, Map3k13, Gckr, Mapkap1, Mcm5, Me2, Med31, Mettl21a, Mettl22, Mex3a, MGC50722, Mogat1, Morn3, Msto1, Mtss1, Mtus1, Naaa, Naga, Nbr1, Ncoa4, Necab2,
Nectin4, Nrf1, Nfkbie, Nif3l1, Nphs2, Nr2e3, Nts, Nubpl, Nxph4, Olfml1, Oprm1, Orc3, Pabpc4, Panx3, Pard3, Parvg, Pax6, Pcbd1, Pcdhb16, Pctp, Pdk4, Pdzk1ip1, Peg10, Pgd, Phactr2,
Pkp1, Pla2g7, Plcd4, Plekhb1, Plpp5, Pou4f1, Prdx6, Prelp, Prlr, Prr5l, Prrx2, Ptafr, Tns1, Pycr3, Rab27a, Rbm47, Rbms3, Rcbtb2, Rec8, Ret, Retn, Rgs1, Rgs3, Rhbdf2, Ribc1,
Rnase4, Rnf139, Rnf170, Rnf185, Rnpc3, Rpap2, Rps13, Ryk, Sash1, Scara5, Sdc2, Sdc4, Selenop, Sema3f, Sema6a, SERPINB1, Serpinh1, Slc18a1, Slc22a5, Slc25a24, Slc26a6, Slc28a2, Slc29a1, Slc34a2, Slc35d2,
Slc36a4, Slc39a12, Slc41a3, Slc45a3, Slc4a2, Slc4a4, Slc6a11, Slc6a9, Slc7a6os, Slc8a3, Sparc, Spon2, Stard9, Stat1, Tacr3, Tbc1d4, Tbrg4, Tex101, Timm50, Tmco4, Tmem125, Tmem150b, Tmem205, Tmem207, Tmem63a,
Tmt1b, Tmub1, Tnfrsf11b, Tnk1, Tpp1, Tppp3, Traf3ip3, Tspan9, Ttc12, Ttll3, Tulp4, Ube2f, Ublcp1, Usp54, Vat1, Vpreb3, Vwa1, Vwf, Wdr18, Zbtb20, Zdhhc20, Zfp423, Zfp92, Zg16, Znhit6
